# erlotinib

Organism: Homo sapiens
Source: DrugCentral

Targets (99):
- BMP2K (BMP2 inducible kinase): pKd 5.92; kinase
- FLT4 (fms related receptor tyrosine kinase 4): pKd 5.68; kinase
- ABL1 (ABL proto-oncogene 1, non-receptor tyrosine kinase): pKd 7.24; kinase
- CSNK1D (casein kinase 1 delta): pKd 5.46; kinase
- EIF2AK4 (eukaryotic translation initiation factor 2 alpha kinase 4): pKd 5.36; kinase
- EPHB1 (EPH receptor B1): pKd 5.96; kinase
- HIPK4 (homeodomain interacting protein kinase 4): pKd 6.02; kinase
- CDC42BPG (CDC42 binding protein kinase gamma): pKd 5.47; kinase
- DDR1 (discoidin domain receptor tyrosine kinase 1): pKd 6.1; kinase
- JAK3 (Janus kinase 3): pKd 6.15; kinase
- MAPK9 (mitogen-activated protein kinase 9): pKd 5.7; kinase
- MKNK1 (MAPK interacting serine/threonine kinase 1): pKd 6.16; kinase
- ERBB3 (erb-b2 receptor tyrosine kinase 3): pKd 5.96; kinase
- MAP2K5 (mitogen-activated protein kinase kinase 5): pKd 7.02; kinase
- AXL (AXL receptor tyrosine kinase): pKd 5.4; kinase
- LRRK2 (leucine rich repeat kinase 2): pKd 5.54; kinase
- CIT (citron rho-interacting serine/threonine kinase): pKd 6.17; kinase
- MAPK10 (mitogen-activated protein kinase 10): pKd 5.37; kinase
- RET (ret proto-oncogene): pKd 6.48; kinase
- DMPK (DM1 protein kinase): pKd 5.54; kinase
- DYRK2 (dual specificity tyrosine phosphorylation regulated kinase 2): pKd 5.89; kinase
- EPHB4 (EPH receptor B4): pKd 5.66; kinase
- TXK (TXK tyrosine kinase): pKd 5.42; kinase
- STK10 (serine/threonine kinase 10): pKd 7.72; kinase
- STK17B (serine/threonine kinase 17b): pKd 5.03; kinase
- ALK (ALK receptor tyrosine kinase): pKd 5.92; kinase
- EPHA6 (EPH receptor A6): pKd 6.36; kinase
- DAPK3 (death associated protein kinase 3): pKd 5.22; kinase
- COQ8A (coenzyme Q8A): pKd 5.72; kinase
- MAP3K2 (mitogen-activated protein kinase kinase kinase 2): pKd 5.6; kinase
- PDGFRB (platelet derived growth factor receptor beta): pKd 5.85; kinase
- TTK (TTK protein kinase): pKd 5.43; kinase
- MINK1 (misshapen like kinase 1): pKd 5.89; kinase
- SLCO2B1 (solute carrier organic anion transporter family member 2B1): inhibitor; pKi 6.28; transporter
- CAMK2D (calcium/calmodulin dependent protein kinase II delta): pKd 5.19; kinase
- TIE1 (tyrosine kinase with immunoglobulin like and EGF like domains 1): pKd 6.07; kinase
- ABL2 (ABL proto-oncogene 2, non-receptor tyrosine kinase): pKd 6.7; kinase
- AURKC (aurora kinase C): pKd 6.22; kinase
- EPHA7 (EPH receptor A7): pKd 5.85; kinase
- JAK2 (Janus kinase 2): pKd 5.43; kinase
- KDR (kinase insert domain receptor): pKd 5.24; kinase
- TBK1 (TANK binding kinase 1): pKd 5.51; kinase
- TNK1 (tyrosine kinase non receptor 1): pKd 6.2; kinase
- CSK (C-terminal Src kinase): pKd 5.02; kinase
- PTK2 (protein tyrosine kinase 2): pIC50 5.13; kinase
- EPHB6 (EPH receptor B6): pKd 5.77; kinase
- SBK1 (SH3 domain binding kinase 1): pKd 5.92; kinase
- TYRO3 (TYRO3 protein tyrosine kinase): pKd 5.41; kinase
- ULK3 (unc-51 like kinase 3): pKd 6.04; kinase
- SRC (SRC proto-oncogene, non-receptor tyrosine kinase): pKd 6.15; kinase
- YES1 (YES proto-oncogene 1, Src family tyrosine kinase): pKd 5.66; kinase
- FGR (FGR proto-oncogene, Src family tyrosine kinase): pKd 5.96; kinase
- SLK (STE20 like kinase): pKd 7.59; kinase
- TYK2 (tyrosine kinase 2): pKd 5.62; kinase
- MKNK2 (MAPK interacting serine/threonine kinase 2): pKd 6; kinase
- TNNI3K (TNNI3 interacting kinase): pKd 6.24; kinase
- FLT3 (fms related receptor tyrosine kinase 3): pKd 6.89; kinase
- PLK4 (polo like kinase 4): pKd 5.72; kinase
- FGFR2 (fibroblast growth factor receptor 2): pKd 5.72; kinase
- EGFR (epidermal growth factor receptor): inhibitor; mechanism of action; pIC50 9.22; kinase
- LTK (leukocyte receptor tyrosine kinase): pKd 6.05; kinase
- GAK (cyclin G associated kinase): pKd 8.51; kinase
- RPS6KA4 (ribosomal protein S6 kinase A4): pKd 5.15; kinase
- BRAF (B-Raf proto-oncogene, serine/threonine kinase): pIC50 7.22; kinase
- MYLK2 (myosin light chain kinase 2): pKd 6.01; kinase
- PDGFRA (platelet derived growth factor receptor alpha): pKd 5.74; kinase
- EPHA8 (EPH receptor A8): pKd 6.03; kinase
- CSNK1E (casein kinase 1 epsilon): pKd 6.3; kinase
- HCK (HCK proto-oncogene, Src family tyrosine kinase): pKd 5.74; kinase
- BLK (BLK proto-oncogene, Src family tyrosine kinase): pKd 6.72; kinase
- SRPK3 (SRSF protein kinase 3): pKd 5.08; kinase
- AURKA (aurora kinase A): pKd 5.66; kinase
- MAP3K3 (mitogen-activated protein kinase kinase kinase 3): pKd 5.64; kinase
- GRK4 (G protein-coupled receptor kinase 4): pKd 5.14; kinase
- SIK2 (salt inducible kinase 2): pKd 5.59; kinase
- STK17A (serine/threonine kinase 17a): pKd 5.2; kinase
- TNIK (TRAF2 and NCK interacting kinase): pKd 5.35; kinase
- STK36 (serine/threonine kinase 36): pKd 5.36; kinase
- FLT1 (fms related receptor tyrosine kinase 1): pKd 5.36; kinase
- AURKB (aurora kinase B): pKd 5.85; kinase
- COQ8B (coenzyme Q8B): pKd 5.6; kinase
- EIF2AK2 (eukaryotic translation initiation factor 2 alpha kinase 2): pKd 5.89; kinase
- SLC22A1 (solute carrier family 22 member 1): pIC50 4.79; transporter
- ERBB4 (erb-b2 receptor tyrosine kinase 4): pKd 6.64; kinase
- AAK1 (AP2 associated kinase 1): pKd 5.92; kinase
- EPHA3 (EPH receptor A3): pKd 5.62; kinase
- RIPK2 (receptor interacting serine/threonine kinase 2): pKd 6.39; kinase
- MERTK (MER proto-oncogene, tyrosine kinase): pKd 6.01; kinase
- EPHA5 (EPH receptor A5): pKd 6.15; kinase
- MAP3K19 (mitogen-activated protein kinase kinase kinase 19): pKd 7.6; kinase
- FRK (fyn related Src family tyrosine kinase): pKd 5.7; kinase
- MAPK4 (mitogen-activated protein kinase 4): pKd 5.6; kinase
- LYN (LYN proto-oncogene, Src family tyrosine kinase): pKd 6.28; kinase
- PIP4K2C (phosphatidylinositol-5-phosphate 4-kinase type 2 gamma): pKd 6; kinase
- ERBB2 (erb-b2 receptor tyrosine kinase 2): pKd 5.54; kinase
- KIT (KIT proto-oncogene, receptor tyrosine kinase): pKd 5.89; kinase
- RIPK4 (receptor interacting serine/threonine kinase 4): pKd 5.31; kinase
- LCK (LCK proto-oncogene, Src family tyrosine kinase): pKd 6.6; kinase
- MET (MET proto-oncogene, receptor tyrosine kinase): pKd 5.96; kinase
